Organism: Mus musculus
Source: miEAA, miRPathDB GO Biological process mature

microRNAs (1):
- mmu-miR-211-5p

microRNA set: innervation
